Oliver-McFarlane syndrome
Homo sapiens, Rat Genome Database disease ontology annotations

A syndrome characterized by trichomegaly, severe chorioretinal atrophy and multiple pituitary hormone deficiencies that has material basis in homozygous or compound heterozygous mutation in PNPLA6 on 19p13.2.

Identifier: DOID:0111271
Synonyms: congenital trichomegaly, pigmentary retinal degeneration, and short stature; long eyelashes-intellectual disability syndrome; long eyelashes, mental retardation; long eyelashes with mental retardation; OMCS; trichomegaly, pigmentary retina degeneration, dwarfism
Parent terms: is a autosomal recessive disease; is a ptosis; is a retinitis pigmentosa; is a intellectual disability; is a syndrome; is a hypertrichosis; is a Dwarfism; is a Developmental Disabilities
Evidence codes: EXP inferred from experiment; IAGP association of genotype and phenotype

Genes annotated directly (1):
- PNPLA6 (patatin like domain 6, lysophospholipase): EXP from CTD; IAGP from OMIM; IAGP from ClinVar PMID:25033069; 2 more
